otolith formation
Danio rerio, Gene Ontology annotations

The process that gives rise to an otolith. This process pertains to the initial formation of a structure from unspecified parts.

Identifier: GO:0032475
Parent terms: is a anatomical structure formation involved in morphogenesis; part of otolith morphogenesis
Child terms with annotated genes: cilium movement involved in otolith formation (2)
Aspect: biological process
Evidence codes: IBA biological aspect of ancestor; IMP mutant phenotype

Genes annotated directly (11):
- npc2.1 (NPC intracellular cholesterol transporter 2, tandem duplicate 1): acts upstream of or within, IMP PMID:33722902
- esrrgb (estrogen related receptor gamma b): acts upstream of or within, IMP PMID:24744145
- epcam (epithelial cell adhesion molecule): acts upstream of or within, IMP PMID:33693707
- npc1 (Niemann-Pick disease, type C1): acts upstream of or within, IMP PMID:33722902
- otog (otogelin): acts upstream of or within, IMP PMID:28332011; IMP PMID:9007244
- otop1 (otopetrin 1): acts upstream of or within, IMP PMID:9007244 | involved in, IBA
- cep290 (centrosomal protein 290): acts upstream of or within, IMP PMID:34155518
- pks1 (polyketide synthase 1): acts upstream of or within, IMP PMID:17574823; IMP PMID:31188077
- abcb6a (ATP binding cassette subfamily B member 6 (LAN blood group) a): acts upstream of or within, IMP PMID:39557842
- wwc1 (WW and C2 domain containing 1): acts upstream of or within, IMP PMID:25533962
- slc44a4 (solute carrier family 44 member 4): involved in, IMP PMID:28013291

Further genes annotated to more specific terms (2):
- lrrc23 (leucine rich repeat containing 23)
- drc4 (dynein regulatory complex subunit 4)
